Organism: Mus musculus
Source: miEAA, miRTarBase mature

microRNAs (7):
- mmu-miR-298-5p
- mmu-miR-3076-3p
- mmu-miR-340-5p
- mmu-miR-666-3p
- mmu-miR-669f-3p
- mmu-miR-709
- mmu-miR-7b-5p

microRNA set: Zfp365
